Listeriosis
Homo sapiens, Enrichr library Jensen DISEASES

Set type: genes associated with a disease
Resource: http://diseases.jensenlab.org/

Genes (16):
- SPIRE2 (spire type actin nucleation factor 2)
- CD8A (CD8 subunit alpha)
- KLRG1 (killer cell lectin like receptor G1)
- PRF1 (perforin 1)
- LIPI (lipase I)
- CD4 (CD4 molecule)
- AKIRIN2 (akirin 2)
- LYPD4 (LY6/PLAUR domain containing 4)
- ACTA1 (actin alpha 1, skeletal muscle)
- IL10 (interleukin 10)
- CDH1 (cadherin 1)
- IL6 (interleukin 6)
- PYDC1 (pyrin domain containing 1)
- SUMF2 (sulfatase modifying factor 2)
- TNF (tumor necrosis factor)
- BAHD1 (bromo adjacent homology domain containing 1)
